mannosidase activity
Homo sapiens, Harmonizome dataset GO Molecular Function Annotations 2023

Catalysis of the hydrolysis of mannosyl compounds, substances containing a group derived from a cyclic form of mannose or a mannose derivative. (Gene Ontology, GO_0015923)

Link: http://amigo.geneontology.org/amigo/term/GO:0015923
Set type: molecular function
Association: gene-molecular function associations from curated gene annotations
Measurement: association by literature curation

Genes (9):
MAN1A1, MAN2A1, MAN2A2, MAN2B1, MAN2B2, MAN2C1, MANBA, MANEA, MANEAL
